# fructose binding (GO:0070061)

Organism: Mus musculus
Source: miEAA, GO Annotations indirect mature

microRNAs (15):
mmu-miR-466l-3p mmu-miR-410-3p mmu-miR-344d-3p mmu-miR-546 mmu-miR-15a-5p mmu-miR-122-5p mmu-miR-495-3p mmu-miR-34b-5p mmu-miR-1188-5p mmu-miR-3089-5p mmu-miR-1192 mmu-miR-139-5p mmu-miR-1195 mmu-miR-344e-3p mmu-miR-541-5p
